GO term: regulation of insulin secretion involved in cellular response to glucose stimulus
Species: Sus scrofa
Database: Gene Ontology annotations
Description: Any process that modulates the frequency, rate or extent of the regulated release of insulin that contributes to the response of a cell to glucose.
Identifier: GO:0061178
Synonyms: regulation of insulin secretion in response to glucose
Parent terms: is a regulation of insulin secretion; is a regulation of cellular localization
Regulates: regulates insulin secretion involved in cellular response to glucose stimulus
Child terms with annotated genes: positive regulation of insulin secretion involved in cellular response to glucose stimulus (17); negative regulation of insulin secretion involved in cellular response to glucose stimulus (2)
Aspect: biological process
Evidence codes: IEA electronic annotation

Genes annotated directly: involved in, IEA (9):
- ABCA12 (ATP binding cassette subfamily A member 12)
- ADCY5 (adenylate cyclase 5)
- BRSK2 (BR serine/threonine kinase 2)
- NR1D1 (nuclear receptor subfamily 1 group D member 1)
- NR1H4 (nuclear receptor subfamily 1 group H member 4)
- SLC9B2 (solute carrier family 9 member B2)
- SRI (sorcin)
- STXBP4 (syntaxin binding protein 4)
- ZBED6 (zinc finger BED-type containing 6)

Further genes annotated to more specific terms (18):
ABCC8 ADRA2A ALDOA ARRB1 BAIAP3 C2CD2L CACNA2D1 CACNG4 EFNA5 GCG MLXIPL PIM3 PLA2G6 PPP3CB RFX6 SLC2A2 STX4 TRPM5
